Sudden infant death syndrome
Homo sapiens, DisGeNET, all sources

UMLS: C0038644
Class: Disease or Syndrome

Score 0.3 or more (12):
- SCN5A (sodium voltage-gated channel alpha subunit 5)
- SLC6A4 (solute carrier family 6 member 4)
- CAV3 (caveolin 3)
- KCNJ8 (potassium inwardly rectifying channel subfamily J member 8)
- ACADM (acyl-CoA dehydrogenase medium chain)
- MAOA (monoamine oxidase A)
- PHOX2B (paired like homeobox 2B)
- AQP4 (aquaporin 4)
- FEV (FEV transcription factor, ETS family member)
- CHRNA7 (cholinergic receptor nicotinic alpha 7 subunit)
- CHRNB2 (cholinergic receptor nicotinic beta 2 subunit)
- SCN1B (sodium voltage-gated channel beta subunit 1)

Score 0.1 to 0.3 (4):
VHL, KCNQ1, ADCYAP1, IL10

Score below 0.1, mostly text-mined (124):
- IDS (iduronate 2-sulfatase)
- KCNH2 (potassium voltage-gated channel subfamily H member 2)
- IL6 (interleukin 6)
- LOC110806262
- ADCYAP1R1 (ADCYAP receptor type I)
- KLF6 (KLF transcription factor 6)
- DUSP2 (dual specificity phosphatase 2)
- IL1B (interleukin 1 beta)
- RYR2 (ryanodine receptor 2)
- PSMG1 (proteasome assembly chaperone 1)
- C4B (complement C4B (Chido/Rodgers blood group))
- GSTT1 (glutathione S-transferase theta 1)
- IL1A (interleukin 1 alpha)
- IL1RN (interleukin 1 receptor antagonist)
- SLC9A3 (solute carrier family 9 member A3)
- TAC1 (tachykinin precursor 1)
- TNF (tumor necrosis factor)
- CASP3 (caspase 3)
- CHAT (choline O-acetyltransferase)
- CYP2C19 (cytochrome P450 family 2 subfamily C member 19)
- CYP2C9 (cytochrome P450 family 2 subfamily C member 9)
- CYP2C18 (cytochrome P450 family 2 subfamily C member 18)
- G6PC1 (glucose-6-phosphatase catalytic subunit 1)
- GSTM1 (glutathione S-transferase mu 1)
- HCRT (hypocretin neuropeptide precursor)
- HSPD1 (heat shock protein family D (Hsp60) member 1)
- CXCL8 (C-X-C motif chemokine ligand 8)
- KCNK3 (potassium two pore domain channel subfamily K member 3)
- MYD88 (MYD88 innate immune signal transduction adaptor)
- SLC6A3 (solute carrier family 6 member 3)
- TGFB1 (transforming growth factor beta 1)
- TH (tyrosine hydroxylase)
- TSPYL1 (TSPY like 1)
- VEGFA (vascular endothelial growth factor A)
- VIPR1 (vasoactive intestinal peptide receptor 1)
- GPD1L (glycerol-3-phosphate dehydrogenase 1 like)
- MZB1 (marginal zone B and B1 cell specific protein)
- TPH2 (tryptophan hydroxylase 2)
- APOE (apolipoprotein E)
- FAS (Fas cell surface death receptor)
- ATF4 (activating transcription factor 4)
- TNFRSF17 (TNF receptor superfamily member 17)
- BDNF (brain derived neurotrophic factor)
- C4A (complement C4A (Chido/Rodgers blood group))
- CASP9 (caspase 9)
- CD14 (CD14 molecule)
- CHRNA4 (cholinergic receptor nicotinic alpha 4 subunit)
- CPT1A (carnitine palmitoyltransferase 1A)
- CYP1A1 (cytochrome P450 family 1 subfamily A member 1)
- CYP2B6 (cytochrome P450 family 2 subfamily B member 6)
- CYP2C8 (cytochrome P450 family 2 subfamily C member 8)
- CYP2D6 (cytochrome P450 family 2 subfamily D member 6 (gene/pseudogene))
- DMBT1 (deleted in malignant brain tumors 1)
- EPHX2 (epoxide hydrolase 2)
- FGFR3 (fibroblast growth factor receptor 3)
- FMO3 (flavin containing dimethylaniline monoxygenase 3)
- FOS (Fos proto-oncogene, AP-1 transcription factor subunit)
- FUT2 (fucosyltransferase 2 (H blood group))
- SLC37A4 (solute carrier family 37 member 4)
- GFI1 (growth factor independent 1 transcriptional repressor)
- GJA1 (gap junction protein alpha 1)
- GNB3 (G protein subunit beta 3)
- HADHA (hydroxyacyl-CoA dehydrogenase trifunctional multienzyme complex subunit alpha)
- HIF1A (hypoxia inducible factor 1 subunit alpha)
- HMOX1 (heme oxygenase 1)
- HSPA1B (heat shock protein family A (Hsp70) member 1B)
- HSPA4 (heat shock protein family A (Hsp70) member 4)
- HSP90AA1 (heat shock protein 90 alpha family class A member 1)
- HTC2 (hypertrichosis 2 (generalized, congenital))
- HTR1A (5-hydroxytryptamine receptor 1A)
- HTR2A (5-hydroxytryptamine receptor 2A)
- IFNA1 (interferon alpha 1)
- IFNA13 (interferon alpha 13)
- IFNG (interferon gamma)
- IGHMBP2 (immunoglobulin mu DNA binding protein 2)
- IL4 (interleukin 4)
- IREB2 (iron responsive element binding protein 2)
- KCNA4 (potassium voltage-gated channel subfamily A member 4)
- KCNA5 (potassium voltage-gated channel subfamily A member 5)
- KCND3 (potassium voltage-gated channel subfamily D member 3)
- KCNJ10 (potassium inwardly rectifying channel subfamily J member 10)
- CYP4F3 (cytochrome P450 family 4 subfamily F member 3)
- MBL2 (mannose binding lectin 2)
- MIF (macrophage migration inhibitory factor)
- MT-ND1 (mitochondrially encoded NADH dehydrogenase 1)
- MT-TL1 (mitochondrially encoded tRNA leucine 1 (UUA/G))
- P2RY1 (purinergic receptor P2Y1)
- PIK3CA (phosphatidylinositol-4,5-bisphosphate 3-kinase catalytic subunit alpha)
- POMC (proopiomelanocortin)
- PRF1 (perforin 1)
- PRKCA (protein kinase C alpha)
- PRKCB (protein kinase C beta)
- PRNP (prion protein (Kanno blood group))
- RPS27A (ribosomal protein S27a)
- SCN1A (sodium voltage-gated channel alpha subunit 1)
- SCN4A (sodium voltage-gated channel alpha subunit 4)
- SEA (S13 erythroblastosis (avian) oncogene homolog)
- SFTPD (surfactant protein D)
- SI (sucrase-isomaltase)
- SLC5A5 (solute carrier family 5 member 5)
- SLC22A5 (solute carrier family 22 member 5)
- SNTA1 (syntrophin alpha 1)
- SOD2 (superoxide dismutase 2)
- SSTR2 (somatostatin receptor 2)
- SULT1A1 (sulfotransferase family 1A member 1)
- TACR1 (tachykinin receptor 1)
- TLR4 (toll like receptor 4)
- UCP1 (uncoupling protein 1)
- VIP (vasoactive intestinal peptide)
- TRPV1 (transient receptor potential cation channel subfamily V member 1)
- ZBED1 (zinc finger BED-type containing 1)
- NOS1AP (nitric oxide synthase 1 adaptor protein)
- SRA1 (steroid receptor RNA activator 1)
- CD160 (CD160 molecule)
- SETBP1 (SET binding protein 1)
- B3GAT1 (beta-1,3-glucuronyltransferase 1)
- HPGDS (hematopoietic prostaglandin D synthase)
- HSPA14 (heat shock protein family A (Hsp70) member 14)
- AP1AR (adaptor related protein complex 1 associated regulatory protein)
- PRRT2 (proline rich transmembrane protein 2)
- OR2AG1 (olfactory receptor family 2 subfamily AG member 1)
- PTF1A (pancreas associated transcription factor 1a)
- MALAT1 (metastasis associated lung adenocarcinoma transcript 1)
- LOC107987479 (cytochrome P450 2D6)
